Ragulator complex
Dictyostelium discoideum, Gene Ontology annotations

A vacuolar membrane-anchored guanine nucleotide exchange factor (GEF) complex for the Rag GTPases (Gtr1-Gtr2 GTPase complex GO:1990131) in TORC1 signaling pathway. In human, Ragulator is comprised of the membrane anchor subunit LAMTOR1 (Meh1p in S. cerevisiae, Lam1 in S. pombe), a GEF subunit LAMTOR2 ( Slm4 in S. cerevisiae , Lam2 in S. pombe ) , LAMTOR3 (no S. cerevisiae ortholog identified, Lam3 in S. pombe) , LAMTOR4 (no S. cerevisiae ortholog identified, Lam4 in S. pombe), and LAMTOR5 (no S. cerevisiae or S. pombe ortholog identified).

Identifier: GO:0071986
Synonyms: MAPKSP1/ROBLD3/C11orf59 complex; Rag GEF
Parent terms: is a guanyl-nucleotide exchange factor complex; is a membrane protein complex; part of vacuolar membrane
Aspect: cellular component
Evidence codes: IBA biological aspect of ancestor; IEA electronic annotation; ISS sequence or structural similarity

Genes annotated directly (5):
- DDB_G0274833 (hypothetical protein): part of, IBA
- DDB_G0283567 (hypothetical protein): part of, IEA; ISS; IBA
- DDB_G0291948 (hypothetical protein): part of, IEA; ISS; IBA
- DDB_G0292160 (hypothetical protein): part of, IBA
- mapbpip (hypothetical protein): part of, IBA
